Organism: Mus musculus
Source: Enrichr library MGI Mammalian Phenotype 2017
Set type: genes associated with a phenotype

Genes (16):
- Zeb1 (zinc finger E-box binding homeobox 1)
- Ifitm5 (interferon induced transmembrane protein 5)
- Prrx1 (paired related homeobox 1)
- Amer1 (APC membrane recruitment 1)
- Gli3 (GLI-Kruppel family member GLI3)
- Sox9 (SRY (sex determining region Y)-box 9)
- Ccn2 (cellular communication network factor 2)
- Fgfr3 (fibroblast growth factor receptor 3)
- Hoxd13 (homeobox D13)
- Fgf18 (fibroblast growth factor 18)
- Chkb (choline kinase beta)
- Sc5d (sterol-C5-desaturase)
- Smpd3 (sphingomyelin phosphodiesterase 3, neutral)
- Phospho1 (phosphatase, orphan 1)
- Evx2 (even-skipped homeobox 2)
- Il6st (interleukin 6 signal transducer)

Gene list: MP:0004374 bowed radius
